Organism: Homo sapiens
Source: Harmonizome dataset Pathway Commons Protein-Protein Interactions
Set type: interacting protein
Association: protein-protein associations from low-throughput or high-throughput protein-protein interaction data
Measurement: association by data aggregation

Genes (696):
ANXA3, SIGMAR1, XPOT, ATR, ADRM1, KHDRBS1, RPS6KA4, PSAP, FLOT1, CISD2, VPS4B, VPS26A, ZWINT, GRTP1, NEK6, RABL6, MYO6, GRB2, TMED1, NUP50, SH3BP1, MAPK13, HSPA1B, ECSIT, ATP6V1C1,
MAD2L1, RAB11B, VPS39, GNAI1, NAPA, RPS6KA5, RBL2, NRAS, STAMBPL1, CHMP2A, PICK1, CUX1, NCAPG, FNBP1L, TRRAP, DCTN2, KLC4, EIF2B3, PLEKHG3, STAM, GOSR2, STARD10, CLASP2, ARF1, EPB41L5,
RAB23, SEPTIN9, EXOC3, TM9SF1, NIBAN2, CPNE3, TRAPPC3, PLS1, ATG5, CFL1, ATM, MAP1S, SCYL1, PRKAA1, CANX, USE1, STAT5B, SH3GLB1, CACYBP, RIC8A, DNM2, UHRF1, CHD3, CSNK2A2, ANXA4,
PTP4A1, WASL, STK38, RAB1A, FERMT1, PLEKHA7, CDC42, PPP1CA, TTC19, SMC1A, VPS37B, DUSP3, RAP2B, SNAP29, PLEC, KIF20B, GALC, CCND1, IST1, PLEKHF2, COPB2, KLC2, RAN, VAMP8, KIFC1,
PMF1, SH3GL2, EPS8L3, PTPN6, IQGAP2, RAP1GDS1, COPG1, SH2D3A, BAIAP2, NAGLU, PIK3C2B, RAB5A, SHD, SCP2, RSF1, VASP, AP2B1, IPCEF1, SNX17, STX18, SNAPIN, IQGAP3, VPS52, BNIP3L, RUFY1,
BLOC1S1, BLOC1S6, EIF2B2, LRP10, BAZ1B, CKAP5, GAA, ATP6V1D, ATP6V1E1, COPZ1, SNX12, ACTN4, TGFBRAP1, LMO7, STAG1, RAB9A, DOCK5, SMC3, RIF1, HCFC1, AP2M1, GNA11, ERGIC3, RAB43, ROCK1,
TBC1D10B, NAAA, ATG7, MAPKAPK2, RAB25, PPM1A, GNAS, GFI1B, VTI1A, KIF4A, BET1, ZW10, USP8, NEK9, STX17, SEC31A, ARL8B, NSMCE3, KLC1, PPP1CB, SH3GLB2, DYNC1LI2, TOM1, RAB2A, RACGAP1,
ERLIN2, SLC30A9, STAT1, DGKK, COPB1, RAB3GAP2, PPT1, SNX2, CLCN7, TAOK1, VPS35, IQGAP1, MYO7B, MTOR, TBC1D17, SNAP23, PHB2, GOLPH3L, GOLIM4, TNK1, NCSTN, VTA1, GTPBP1, PPM1B, PHLDA2,
OSBPL3, LGR5, VAMP3, BAZ1A, CENPV, KIF11, AGK, YLPM1, RSU1, ARHGAP8, CDC23, ULK3, CAB39, TBC1D9B, TLN1, SEC23A, GPRC5A, SNX8, STAT6, GOLPH3, ACSF2, EPS8, ANXA7, STX12, CTNNB1,
ATP6V0D1, SEPTIN11, USH1C, SNX27, SYNE2, STX4, CNPY3, RPS6KA1, SEL1L, ANXA5, ZWILCH, CHP1, HLA-B, LANCL1, NBAS, GOLGA7, GOSR1, RAB5C, SPECC1L, SNX13, CDK1, ATP6V1A, MYH9, TTI1, PIK3R1,
EXOC4, ARF4, ARHGEF26, CDC42BPG, TRAPPC5, SNX4, SNTB2, CDK11A, MVP, MAPK14, ARNT2, MAPK8, RAB14, PPP1R9B, AP2A2, CALM1, ARL5A, SNX3, COG3, CCDC50, RAB3GAP1, ILKAP, LGMN, PDS5A, GRIPAP1,
RAB1B, PDZD8, EXPH5, ATP6V1H, GNAI3, CDC42BPB, KIF2A, SWAP70, PLEKHA2, EXOC5, PTK2, ARHGAP17, GNAI2, OSBPL11, DOCK1, VAPB, RAB21, AP3B1, WASH2P, MAPKAPK3, LRCH4, STARD5, GBF1, PITPNB, EXOC8,
UNC93B1, ATP6V0C, KIF5B, LRBA, CHMP1B, VPS4A, RHOT2, SACM1L, NAPG, SMAD2, GSK3B, ERGIC2, PLEKHH1, VPS51, VPS29, CDK4, CPNE1, HTT, ELMO3, JAK1, RALA, SNPH, ATP6V1G1, RASL11A, EPHA2,
YIF1A, CSNK1A1, BIN1, WLS, HIP1, ERLIN1, RAB17, EPS8L2, ATP6V1B2, PDCD6, EIF2B1, BCAP31, RTN3, TSC1, SFT2D3, CLTC, MOSPD2, WASHC2A, LSG1, PITPNM1, SEPTIN10, SEPTIN2, GOPC, RHOT1, GOLT1B,
PPP1R7, WASHC4, ILK, ARHGAP35, VPS18, ADAM10, WASHC5, RAB5B, NF1, TRAPPC4, COG5, ZFPL1, HAUS1, SEC61G, STX16, AP1G1, AHNAK, VPS33A, ARHGAP18, MAPK3, CLPB, GDI2, TBC1D4, SKP1, ABI1,
ARHGEF1, NUDC, PPP2R2A, ASAH1, TELO2, VPS33B, OSBP, PRKAR2A, ITPK1, DTNBP1, TFRC, PIN1, TPX2, BLOC1S5, CIB1, RB1, SLC25A33, DNMBP, DYNLRB1, MON2, GBA1, SFT2D2, SEPTIN14, PLEKHA5, USO1,
EHD4, PLEK2, RAB20, STX3, VPS25, RABEP1, SCARB2, ERBIN, CHMP5, RBL1, STAT3, DOCK6, STX5, STOML2, ANXA11, RAB8A, MVB12A, ARFGEF1, VPS45, PTPN1, HOOK1, HIP1R, ARF6, CDK5, NEDD1,
MYOF, PPP2R1B, NEU1, UBC, SMAD4, CTSA, ARL1, ARHGEF10L, DYNC1LI1, PLA2G4A, VPS11, SDF4, CHMP6, RAC1, ARAP1, PPP4R3A, TJP2, PDCD6IP, NSF, ANXA9, EXOC6, MAPRE1, AP1S1, DOP1B, NKIRAS2,
EIF2D, ACAP2, RIN1, DYNC1I2, RAD50, LYN, CTNND1, RAB13, TAP1, CSNK1D, SCFD2, CLN5, PLEKHA1, NF2, EXOC2, YKT6, RABAC1, SNF8, VPS16, BLOC1S4, RAB6A, SEC22B, TNFAIP8, ANXA2, MCM2,
DNM1L, EXOC7, WDFY1, TXLNG, TXLNA, PLA2G4B, SCAMP3, RMND1, MARK2, APPL2, SNX1, DIDO1, VPS36, PRKCD, SCFD1, CHMP1A, STXBP3, RANBP1, ERGIC1, TRIM24, OXSR1, ARCN1, PTPN9, COG4, HGS,
BCCIP, GM2A, PDCD4, SEPTIN7, C19orf25, SNX14, PHLDA3, GLYR1, BCAP29, RAB10, ASPSCR1, ERBB3, MAP2K4, DYNLL1, URGCP, USP9X, TAGLN2, FRMPD3, RALB, RABL2A, AIDA, LAMTOR3, IRF9, SYNJ2BP, GADD45GIP1,
ABR, FGD3, LIN7C, VRK1, CNN2, DIAPH1, SHB, SCAMP2, TAOK3, STX7, RAPGEF4, PRKDC, RAB19, PCYOX1, NRBP1, TEC, SGK3, RANBP17, CDC42SE2, RAB33B, AP2A1, LAMP1, VIPAS39, PKN2, SCAMP4,
PDS5B, SNX5, TAP2, RHOG, ARL8A, VAPA, PACSIN2, UCHL3, TJP1, RHOF, AKT1S1, TBC1D1, ATG3, CASK, CALR, AP3M1, HLA-C, EHD1, ARHGAP1, PSEN1, CDC5L, EPB41L2, TLN2, RAB18, DYNC1H1,
PHB1, MAPK1, SNX9, CHD4, VAMP7, SCAMP1, PIK3R4, FIG4, ARL6IP1, EGFR, RIMS1, AP1M2, CPLX1, FLNB, RBX1, ANKFY1, COMMD3, PITPNA, SNX6, ARHGEF2, PPP2CA, TP53BP2, EXOC1, MAP2K3, MAPK7,
ARL2, SPTBN1, FLII, PGAM5, COPE, CDIPT, AP3D1, RABL3, STEAP3, SNX7, EIF2B5, STAT5A, RPS6KA3, MAPK8IP3, AP3S1, SYK, CHEK1, DGKQ, DST, XPO4, STK39, SMC4, XPNPEP1, LEMD3, PCTP,
SMC2, ARFRP1, RHEB, STARD7, ARFGEF2, HAX1, RRAS2, REPS1, GNB1, KIF1A, RANGAP1, BLOC1S2, RRAS, PTK2B, ARAF, TUBGCP2, ZFYVE1, ACOT11, VAV2, FGD4, MAP2K2, PRKAG1, OSBPL8, ARAP3, RAB7A,
TBC1D15, GNAQ, MOB1B, RAB35, SNX15, GIGYF2, BNIP1, PPP5C, WASF2, PLIN3, OSBPL10, SEC61B, ANKRD11, STXBP2, PRAF2, ATP6V1C2, CADPS2, CLTA, HAUS3, PRKAB1, ARL15, DCTN3, SEC61A1, ANXA1, EPHB2,
RHOA, SELENBP1, WDFY3, GAPVD1, HOOK2, SPC25, SAR1A, SEPTIN8, ANXA6, RACK1, ANAPC7, EIF2B4, LAMP2, TMED10, VPS28, RAP1A, TRIM28, VAC14, KNTC1, XPO7, TSG101

Gene list: RINT1
RAD50 interactor 1.  (NCBI Entrez Gene Database, 60561)
Link: http://www.ncbi.nlm.nih.gov/gene/60561
